TFEB (transcription factor EB)
Homo sapiens, ChEA3 tissue library, upper GI

Content: genes co-expressed with the factor in samples of this tissue

Co-expressed genes (300):
LILRB3 ZDHHC23 ZNF648 GNRH1 RPL21P135 ARPIN LY86 SFTPD SIGLEC12 RP11-109L13.1 AC009413.2 HSPD1P10 SLC25A31 OR7E106P NPM1P51 SETP11 RP11-129H15.4 AC104076.2 SUB1P1 RP11-122G18.9 RP11-26H16.1 RP5-836E8.1 BSND RPL7AP10 NCF1C
RP11-569A2.2 RP11-2G17.1 CLEC10A AC133965.1 RP11-395C3.1 OR7E101P HSD17B4 CEACAM4 IL18RAP RP11-474G23.1 GCNT2 PRR22 CCL3L3 PHC1 SLC18A2 NLRC4 CCNF OR8B5P RPS6P16 PGP CCL3L1 PMAIP1 HLA-DPB1 VASH1 RPL27AP8
CCL3 CTC-512J14.5 TLR8 HLA-DQB1 FES SLC9C2 RP5-988G15.1 ETV4 ICAM4 TSGA13 PTPRC TRH RPSAP26 DENND3 ATP6V1G1P7 HNRNPH2 C9orf72 RP11-744K17.8 TPRG1L RPL21P2 ZBTB21 PNMA5 RHOU RP3-522P13.2 SPNS3
UGT8 NAGPA EEF1DP7 PKIB CYTIP RP11-613M10.9 CD300LF HLA-DMB ARHGAP9 MUM1 PRPF3 RPSAP15 PARVG YDJC ZC3H3 RP3-342P20.2 ARHGAP27 PI4K2B RP11-490G8.1 RP11-771F20.1 CLCN5 DNAJB7 SLAIN2 RASGRP2 HNRNPA1P42
RP11-235E17.2 SLC38A10 RP11-524O24.2 C1GALT1 KRTCAP3 RP11-232L2.1 HLA-DRB4 ACSS2 CD14 ENDOD1 CASP1 MFSD12 SOAT1 NANOGNB PAK2 RP11-309L24.4 BANP H3C4 CXorf38 RNF135 CNBD2 AC005086.3 RPL30P12 ZFPM1 HLA-DRB3
RIN3 CYP2C9 RP11-809N15.3 CTD-2207O23.10 H3-5 JAML BMS1P16 P2RY6 SLC20A1 RP1-232L22__B.1 SOWAHD ZCWPW1 TLCD4 SLC35D1 RPSAP41 RP11-340I6.4 ERG28 PIK3CG RP11-364L4.1 CNP TPTE2P2 NRIP1 SLC2A14 RPL8P2 LILRA1
FGR REXO1 RP11-211A18.2 MED25 SH3TC1 HS2ST1 HLA-DPA1 RP11-478C6.2 IRGM CXADR ATP6V1C2 LIPE RPSAP61 SUOX MTND1P22 PSMD5 COQ8A MRPL35P2 CST3 BATF3 PDE3B NAXD RPL17P33 USP21 RP11-346D6.4
C19orf84 BOK MYO1D GNA12 ATAD3A RNF149 HOXC12 CXCL16 FYB1 ZDHHC11B ARHGEF6 NLRP2 NUP62 RRN3 BIN2 GPER1 RPS19BP1 ARNT RP11-544M22.13 CCNG1 PRKAB1 BANF2 PI4KA CEP170B NAGS
THEMIS2 STAT3 POLRMT AIF1 LY9 AAR2 ETS2 MTCO1P22 SIRAL1 LRRC56 ZNF454 TCFL5 ZNF275 STAT2 SMAP2 TTF2 ITGAM TEX264 RP11-157L10.1 RP11-486M3.3 NHEJ1 SLC39A5 C1orf162 ELOVL7 DTWD2
DAZAP1 EVI2A RP11-163E9.1 TRIB1 POMGNT1 CA8 CCDC57 SPDYE8 NANS MYO1C PIP5K1B ABCA7 CBLC TPT1 HLA-DRB1 GBE1 CCR2 MYO9B PILRB RP11-574M7.1 FCGR1A CD200R1 GRPEL1 TELO2 GULOP
RIPOR1 DNAJA4 OR7E38P CCL4 ALAD ADAM5 YIPF7 SLC12A2 MEGF8 PFN1P6 RGS18 TSC22D3 CD4 WDFY1 MAFB ACTR5 EOGT RP11-43D4.2 FAM78A KIAA0753 HMGB1P20 ENTPD3 RP11-344H11.5 BHLHE41 RP11-345P4.6
ZDHHC5 RP11-83M16.3 TNIP2 ZNF747 TYK2 TUT1 ALG1 CTSA CYP4V2 ERVMER34-1 RPS26P47 AOC2 RUNX2 RP11-301M17.1 HSPB1P2 SAT1 RP11-215A21.2 SNTG2 SYAP1 ARFGEF2 CCDC183 RNASE6 CSF1R RPS26P3 YEATS2
